Organism: Homo sapiens
Source: Human Phenotype Ontology gene annotations

Genes with this phenotype in their diseases (2):
- PAX6 (paired box 6): aniridia 1 (OMIM:106210, 1/9)
- WT1 (WT1 transcription factor): aniridia 1 (OMIM:106210, 1/9)

Phenotype: Macular agenesis
A congenital defect characterized by lack of development of the macula.
Identifier: HP:0033743
Parent terms: is a Aplasia/Hypoplasia of the macula
